Transcription factor: HSFX1 (heat shock transcription factor family, X-linked 1)
Species: Homo sapiens
Database: ChEA3 tissue library, other lower GI
Content: genes co-expressed with the factor in samples of this tissue

Co-expressed genes (300):
RP4-796I17.5, BX842568.2, PKMP4, RP11-79E3.1, OR8G3, RP1-69E11.3, RP5-1053E7.3, PCNAP3, RP1-69B13.2, RP11-302F12.4, RP11-158D2.1, RP11-65B23.3, HMGB3P4, GS1-44D20.1, CTC-490E21.12, AC068137.13, AC003006.7, MRPL50P2, OR1N1, RP1-209B5.2, AZGP1P2, RP11-359M6.2, CLLU1-AS1, MGAT4D, RP13-1056D16.2,
RP11-81A1.3, LDHAP2, DDX11L1, OR7E104P, HMGN2P8, HSPB3, SMARCE1P5, CTC-563A5.4, CTD-2262B20.1, ART1, AK6P1, RP11-129B9.2, GJC3, OR10H1, THEM5, RHOXF1, KRTAP21-2, OR7E4P, TUBB4BP3, RP11-147I11.1, HMGB3P19, XTBD1P2, RPL36AP40, RP11-540D14.8, ETF1P3,
H3-5, HSPE1P7, AC138517.4, TUBB8B, AWAT2, RPL26P9, MTNR1B, AK4P6, GNGT1, GAPDHP24, FABP5P1, GAPDHP20, ACP7, KRT18P17, CH17-53B9.2, RPS14P4, RP11-392O18.2, ELL2P1, KRT18P48, RP5-935K16.2, HSD3BP4, MORF4L1P1, IPMKP1, RPS3AP47, RP11-163E9.1,
RP11-368M16.3, KRT8P31, CTD-2501B8.5, OR7E158P, RP11-723O4.6, GPR6, OR14A2, MCCD1, PMCHL1, CBX3P5, NUP210L, POLR2MP1, VENTXP4, HMGB3P24, XXBAC-B562F10.12, RP11-196I18.3, AC114755.7, KB-1562D12.3, RP11-2C24.5, RP11-176H8.3, MYH15, C19orf67, TNRC18P1, MTND2P40, EIF2S2P2,
SERPINH1P1, USP41P, RP11-220H4.6, CTBP2P8, RP11-241F15.1, AC013470.8, GPR15LG, PNPLA1, RPS10P14, SEPTIN12, COX6A2, SPINT3, AC118758.1, KRT8P50, CXCR3, FTH1P3, NXF2, KRT8P34, CBX1P1, PRSS55, RP4-665N4.4, TPI1P2, SLAMF6, JPH3, NDUFA5P11,
TMEM240, SPATA21, AC093142.2, LINGO4, RP11-706O15.8, RPL23AP2, PSMC1P1, RNF222, OACYLP, MTND4P13, RP11-305B6.1, AC006335.11, TRIM60, KANK3, AC111200.2, RP11-809N15.3, RP11-383F6.1, RP11-102M11.1, RP11-538P18.1, ELMOD1, RP5-967N21.7, MTCO1P25, ATP6V0A1, CPNE5, STMN4,
NXF2B, AC069542.1, ELOCP33, FFAR4, PPP1R26, PKD1L1, EPX, DLX4, PRDM15, AC006026.1, UMODL1, RP11-640N20.6, PHF7, RP11-1060J15.5, CEACAM19, RP11-555K12.2, AP000797.1, BTF3P11, GARIN1B, PRMT8, SLC60A2P1, RP11-136C24.1, ODAPH, C1orf174, DIPK1C,
RPLP0P6, TPMTP2, CEP104, FUT2BP, EPHX4, SF3A3P1, RP11-333A23.1, FRAT2, KRT18P16, KRT18P15, OR1J2, RP11-77H9.1, RAB19, WDR59, GDPD3, BRSK2, JMJD7-PLA2G4B, CTD-2132N18.3, RP11-434I12.5, SLC2A9, MED28P3, MTND4LP30, ADRA1A, PCARE, DDX55,
CCHCR1, IL31RA, KATNIP, RPS6P25, CTB-102L5.4, SIGLEC8, STAG3L5P, CTD-2501B8.1, ABCA17P, LRRTM4, ZSCAN18, TTPAL, RP11-511B7.1, GCC1, HMGB1P14, TACC2, NIFKP4, TMEM210, PIWIL1, CAMK2B, OR6R2P, GCGR, MTND5P16, CH17-264B6.4, TPST2,
NDFIP1P1, HSF4, SPACDR, PATZ1, NTN5, MTND5P14, ULBP3, NLRC5, ANKLE2, RP11-84H6.1, RP11-24H1.1, RPS23P6, COG1, GTF2IRD1, RPSAP52, ADGRD2, CNDP1, TANGO2, IFT56, NAP1L6P, NAP1L4P1, CHST1, NCOA5, RP11-546M4.1, TMPRSS12,
OR7E7P, CTAGE9, FO538757.2, LPAR5, SOCS7, AP2B1, ATF6B, FITM1, C4orf51, RP11-472B18.1, IGF2BP2, SPRED3, RP11-192H23.4, TM7SF2, CTD-2012J19.1, LSMEM1, LLNLF-173C4.2, WFDC8, NCKIPSD, IGSF8, CTD-2583A14.9, CABP7, RP11-417N10.3, CCDC200, OR2A7,
ANKRD13A, MTND6P18, RP11-277P12.6, MAML1, POM121B, DAB2IP, DIDO1, CEACAM22P, GAPDHP73, PGPEP1, IER5, ARHGDIG, SHC1P2, YBX1P6, RP11-745O10.4, URAHP, TEX29, CLIC4P1, CCDC74BP1, LLGL1, PLEKHG7, CTB-50E14.5, GOLGA6A, FBXW10, MYT1L
